Organism: Homo sapiens
Source: Harmonizome dataset COMPARTMENTS Text-mining Protein Localization Evidence Scores
Set type: cellular component
Association: protein-cellular component associations from automated text-mining of biomedical literature
Measurement: association by text-mining

Genes (263):
CAV1, CAV3, CAV2, CAVIN1, NOS3, SRC, FLOT2, FLOT1, SCARB1, AKT1, ALB, FYN, INSR, PLVAP, EPS15, KNG1, INS, DNM2, ADCY2, EGFR, PLAA, TF, CAVIN2, HRAS, LYN,
FTL, FTH1, CAVIN3, CD36, ANXA2, PRNP, CTSA, ADCY6, PLD2, SCP2, SCARB2, SMPD1, OCLN, EEA1, EHD2, TFRC, VEGFA, ARF6, CSK, DNAH8, PACSIN2, RAC1, ABCB1, CAVIN4, SRI,
ZHX2, CALM3, CALM2, CALM1, RAC3, JAKMIP3, ADTRP, GSTA3, GSTA2, GSTA4, GSTA1, ESR1, ARRB1, IRS1, KDR, ABCA1, LCK, CD9, LDLR, GNAQ, CD81, TRPC1, PDIA3, VDR, MYOF,
CLDN5, CD55, MAL, PAK1, KCNA5, STOM, UGCG, HCN4, F3, DYSF, FOLR1, BST1, WASHC2C, SMPD2, ADRB2, ZDHHC19, APOE, TFPI, MMP14, DAG1, ARRB2, RHOQ, TSPAN17, DMD, FN1,
PROM1, PPID, PROM2, EDN1, CDC42, CDH1, GRB2, AMFR, ALPP, ALPG, ALPL, CCL2, ANPEP, TLR4, CD34, PDE3B, TSPAN14, PLCG1, FOLR2, UPK3A, DNM1, EDNRA, PSMC6, KCNMA1, ANXA6,
STX4, LAMP1, THY1, ST3GAL5, DHCR24, IARS1, APOA1, TNFRSF1A, AGPAT2, IGF1R, GPC1, TGFB1, AQP1, NEU3, ITSN1, FGF2, TSPAN10, CD44, ARHGAP26, PKN1, STRN, ADCY8, ACE, ACTN1, TSPAN15,
PLIN1, TRPC3, IGF1, PLLP, PLAU, CLDN7, ICAM1, TGFBR1, AGTR1, TP53, CD109, YES1, CD4, GAPT, TMC6, PAG1, DECR1, ZDHHC21, NPC1, TSPAN33, SCUBE2, MAPK14, CBL, ROCK1P1, BSCL2,
UPK1B, PPIA, KSR1, ARHGEF25, MAPK3, TRPC4, ESR2, RBP5, HBEGF, BEND3, PLD1, SI, ENTPD1, IFNGR2, TSPAN8, FAAH, NT5E, LAT2, HMOX1, DAB2, SUCLG2, LAT, SFXN1, PLPP3, TJP1,
TRPC6, KCNH2, MMP2, STAT3, CCND1, PTPN3, CDH13, ACTN4, PTPA, BDKRB2, NPPA, KCNJ8, SESTD1, F10, PLEK, NGF, ROCK1, SNAP23, VCAM1, CD40, MFF, ERLIN2, MELTF, SMAD2, EDNRB,
PLCB1, CNR1, STX6, BASP1, MMP9, LYPLA1, GLTP, TRPV4, CD59, PLCD1, HCK, GPM6B, CCR2, CACNA1S, AGER, BMP2, EPHB1, CTSB, PROCR, FOLH1, KRAS, CDH5, NGFR, FCGRT, UPK1A,
ERBB2, IL1B, VCL, THBD, TFPI2, AMPH, SCN4A, PDGFRB, SLC20A2, UBXN6, OLR1, EZR, MBTPS1

Gene list: caveola
A membrane raft that forms small pit, depression, or invagination that communicates with the outside of a cell and extends inward, indenting the cytoplasm and the cell membrane. Examples include any of the minute pits or incuppings of the cell membrane formed during pinocytosis. Such caveolae may be pinched off to form free vesicles within the cytoplasm. (Gene Ontology, GO_0005901)
